# abnormal CNS synaptic transmission

Organism: Mus musculus
Source: Mouse Genome Informatics, Mammalian Phenotype annotations of single-gene genotypes
Further genes annotated only to more specific terms: 866

defect in the communication from a neuron to a target across a synapse in the central nervous system

Genes whose perturbation gives this phenotype (119):
- Rims1 (regulating synaptic membrane exocytosis 1): Rims1<tm1Sud>/Rims1<tm1Sud> PMID:11797009
- Eif4ebp2 (eukaryotic translation initiation factor 4E binding protein 2): Eif4ebp2<tm1Klan>/Eif4ebp2<tm1Klan> PMID:23172145
- Prnp (prion protein): Prnp<tm1Cwe>/Prnp<tm1Cwe> PMID:8035877
- Pde4b (phosphodiesterase 4B, cAMP specific): Pde4b<enu1H>/Pde4b<enu1H> PMID:26272049
- Snap25 (synaptosomal-associated protein 25): Snap25<tm1Mcw>/Snap25<tm1Mcw> PMID:11753414
- Cd247 (CD247 antigen): Cd247<tm1Lov>/Cd247<tm1Lov> PMID:11118151
- Grin2c (glutamate receptor, ionotropic, NMDA2C (epsilon 3)): Grin2c<tm1Nts>/Grin2c<tm1Nts> PMID:8756432
- Pax6 (paired box 6): Pax6<tm1Pgr>/Pax6<tm1Pgr> PMID:16525473
- Grik3 (glutamate receptor, ionotropic, kainate 3): Grik3<tm1Cmul>/Grik3<tm1Cmul> PMID:17620617
- Pten (phosphatase and tensin homolog): Pten<tm1.1Jaes>/Pten<tm1.1Jaes> PMID:26780512
- Shank1 (SH3 and multiple ankyrin repeat domains 1): Shank1<tm1Shng>/Shank1<tm1Shng> PMID:18272690
- Dagla (diacylglycerol lipase, alpha): Dagla<Gt(OST288027)Lex>/Dagla<Gt(OST288027)Lex> PMID:21807615
- Tmem108 (transmembrane protein 108): Tmem108<tm1Lex>/Tmem108<tm1Lex> PMID:28096412
- Lzts1 (leucine zipper, putative tumor suppressor 1): Lzts1<tm1Kso>/Lzts1<tm1Kso> PMID:26490870
- Adcy1 (adenylate cyclase 1): Adcy1<tm1.1Ito>/Adcy1<tm1.1Ito> PMID:18524897
- Fgf13 (fibroblast growth factor 13): Fgf13<tm1Jom>/Fgf13<+> PMID:26063919
- Rbfox3 (RNA binding protein, fox-1 homolog (C. elegans) 3): Rbfox3<tm1a(EUCOMM)Hmgu>/Rbfox3<tm1a(EUCOMM)Hmgu> PMID:26619789
- En1 (engrailed 1): En1<tm1Gld>/En1<tm1Gld> PMID:16525473
- Lrrtm3 (leucine rich repeat transmembrane neuronal 3): Lrrtm3<tm1Msa>/Lrrtm3<tm1Msa> PMID:26776509
- Aff2 (AF4/FMR2 family, member 2): Aff2<tm1Dln>/Y PMID:11923441
- Pclo (piccolo (presynaptic cytomatrix protein)): Pclo<tm1.1Mver>/Pclo<tm1.1Mver> PMID:26045179
- Grin2b (glutamate receptor, ionotropic, NMDA2B (epsilon 2)): Grin2b<tm2Mim>/Grin2b<tm2Mim> PMID:9768843
- Tnc (tenascin C): Tnc<tm1Sia>/Tnc<tm1Sia> PMID:8660327
- Grik2 (glutamate receptor, ionotropic, kainate 2 (beta 2)): Grik2<tm1Bvis>/Grik2<tm1Bvis> PMID:11182093; Grik2<tm1Sfh>/Grik2<tm1Sfh> PMID:17620617
- Grik5 (glutamate receptor, ionotropic, kainate 5 (gamma 2)): Grik5<tm1Cont>/Grik5<tm1Cont> PMID:12533602
- Mbp (myelin basic protein): Mbp<tm1Atc>/Mbp<tm1Atc> PMID:16049176
- Bdnf (brain derived neurotrophic factor): Bdnf<tm1Par>/Bdnf<+> PMID:10611369
- Baiap2 (brain-specific angiogenesis inhibitor 1-associated protein 2): Baiap2<Gt(XG757)Byg>/Baiap2<Gt(XG757)Byg> PMID:19193906
- Kcnn2 (potassium intermediate/small conductance calcium-activated channel, subfamily N, member 2): Kcnn2<tm2Jpad>/Kcnn2<+> PMID:16467533
- Nexmif (neurite extension and migration factor): Nexmif<tm1(KOMP)Wtsi>/Y PMID:31704787
- Elfn2 (leucine rich repeat and fibronectin type III, extracellular 2): Elfn2<tm1(KOMP)Vlcg>/Elfn2<tm1(KOMP)Vlcg> PMID:31485013
- Slc9a9 (solute carrier family 9 (sodium/hydrogen exchanger), member 9): Slc9a9<tm2d(KOMP)Wtsi>/Slc9a9<tm2d(KOMP)Wtsi> PMID:29362376
- Creb1 (cAMP responsive element binding protein 1): Creb1<tm1Gsc>/Creb1<tm1Gsc> PMID:7923378
- Cspg5 (chondroitin sulfate proteoglycan 5): Cspg5<tm1Fgr>/Cspg5<tm1Fgr> PMID:15848802
- Slc17a7 (solute carrier family 17 (sodium-dependent inorganic phosphate cotransporter), member 7): Slc17a7<tm1Edw>/Slc17a7<tm1Edw> PMID:15118123
- Slc7a10 (solute carrier family 7 (cationic amino acid transporter, y+ system), member 10): Slc7a10<tm1Dgen>/Slc7a10<tm1Dgen> PMID:16026768
- Ppfia3 (protein tyrosine phosphatase, receptor type, f polypeptide (PTPRF), interacting protein (liprin), alpha 3): Ppfia3<em1Pska>/Ppfia3<em1Pska> PMID:29439199
- Cacna2d2 (calcium channel, voltage-dependent, alpha 2/delta subunit 2): Cacna2d2<du-2J>/Cacna2d2<du-2J> PMID:23732642; Cacna2d2<du-2J>/Cacna2d2<+> PMID:23732642
- Trib2 (tribbles pseudokinase 2): Trib2<Tg(Thy1-Trh/APP*)2.1Ingm>/Trib2<Tg(Thy1-Trh/APP*)2.1Ingm> PMID:21900558
- Kcnj6 (potassium inwardly-rectifying channel, subfamily J, member 6): Kcnj6<wv>/Kcnj6<wv> PMID:8855331
- Kidins220 (kinase D-interacting substrate 220): Kidins220<tm1.2Fces>/Kidins220<tm1.2Fces> PMID:22048155
- Unc13a (unc-13 homolog A): Unc13a<tm1Bros>/Unc13a<tm1Bros> PMID:18703708; Unc13a<tm4.1Bros>/Unc13a<tm4.1Bros> PMID:23770256
- Srcin1 (SRC kinase signaling inhibitor 1): Srcin1<tm1Fdc>/Srcin1<tm1Fdc> PMID:24453341
- Cacna2d1 (calcium channel, voltage-dependent, alpha2/delta subunit 1): Cacna2d1<tm1Cptl>/Cacna2d1<tm1Cptl> PMID:17088553
- Mir324 (microRNA 324): Mir324<em1Dayn>/Mir324<em1Dayn> PMID:34001919
- Stx1b (syntaxin 1B): Stx1b<tm1.1Sud>/Stx1b<tm1.1Sud> PMID:18703708; Stx1b<tm1Tmis>/Stx1b<tm1Tmis> PMID:24587181
- n-TRtct5 (nuclear encoded tRNA arginine 5 (anticodon TCT)): n-TRtct5<tm1.1Slac>/n-TRtct5<tm1.1Slac> PMID:32853550; n-TRtct5<tm2.1Slac>/n-TRtct5<tm2.1Slac> PMID:32853550
- Dnm1 (dynamin 1): Dnm1<tm1Pdc>/Dnm1<tm1Pdc> PMID:17463283
- Slc17a6 (solute carrier family 17 (sodium-dependent inorganic phosphate cotransporter), member 6): Slc17a6<tm1Lex>/Slc17a6<tm1Lex> PMID:17108179
- Atp9a (ATPase, class II, type 9A): Atp9a<em1Bcgen>/Atp9a<em1Bcgen> PMID:36604604
- Clstn1 (calsyntenin 1): Clstn1<tm1.1Uge>/Clstn1<tm1.1Uge> PMID:24966372
- Dlg2 (discs large MAGUK scaffold protein 2): Dlg2<tm1Dsb>/Dlg2<tm1Dsb> PMID:12890763
- Cdh2 (cadherin 2): Cdh2<tm1.1Ayki>/Cdh2<tm1.1Ayki> PMID:33494786
- Slc6a5 (solute carrier family 6 (neurotransmitter transporter, glycine), member 5): Slc6a5<tm1Betz>/Slc6a5<tm1Betz> PMID:14622583
- Nlgn1 (neuroligin 1): Nlgn1<tm1Bros>/Nlgn1<tm1Bros> PMID:16982420
- Snap91 (synaptosomal-associated protein 91): Snap91<tm1.1Tmar>/Snap91<tm1.1Tmar> PMID:26412491
- S1pr2 (sphingosine-1-phosphate receptor 2): S1pr2<tm1Ajml>/S1pr2<tm1Ajml> PMID:11553273
- Chrm4 (cholinergic receptor, muscarinic 4): Chrm4<tm1Jwe>/Chrm4<tm1Jwe> PMID:15919709
- Unc13c (unc-13 homolog C): Unc13c<tm1Bros>/Unc13c<tm1Bros> PMID:11150314
- Syngap1 (synaptic Ras GTPase activating protein 1 homolog (rat)): Syngap1<tm1Rlh>/Syngap1<+> PMID:23141534
- Syn2 (synapsin II): Syn2<tm1Sud>/Syn2<tm1Sud> PMID:7777057; Syn2<tm1Pggd>/Syn2<tm1Pggd> PMID:24009558
- Iqsec2 (IQ motif and Sec7 domain 2): Iqsec2<em1Alev>/Iqsec2<em1Alev> PMID:30842726
- Rps6ka3 (ribosomal protein S6 kinase A3): Rps6ka3<tm1.1Kry>/Rps6ka3<tm1.1Kry> PMID:23742761
- Cyfip1 (cytoplasmic FMR1 interacting protein 1): Cyfip1<tm1Yhj>/Cyfip1<+> PMID:26474913
- Slc6a3 (solute carrier family 6 (neurotransmitter transporter, dopamine), member 3): Slc6a3<tm1Hhg>/Slc6a3<tm1Hhg> PMID:22034972
- Chst10 (carbohydrate sulfotransferase 10): Chst10<tm1Msch>/Chst10<tm1Msch> PMID:12213450
- Sez6 (seizure related gene 6): Sez6<tm1.1Sest>/Sez6<tm1.1Sest> PMID:18031681
- Wasf1 (WASP family, member 1): Wasf1<tm1Jsco>/Wasf1<tm1Jsco> PMID:17215396
- Zdhhc7 (zinc finger, DHHC domain containing 7): Zdhhc7<tm1.1Wqz>/Zdhhc7<tm1.1Wqz> PMID:31183559
- Grk5 (G protein-coupled receptor kinase 5): Grk5<tm1Rjl>/Grk5<tm1Rjl> PMID:10624964
- Slc8a2 (solute carrier family 8 (sodium/calcium exchanger), member 2): Slc8a2<tm1(cre)Hssh>/Slc8a2<tm1(cre)Hssh> PMID:12818181
- Syt1 (synaptotagmin I): Syt1<tm1Sud>/Syt1<tm1Sud> PMID:7954835
- Gjd2 (gap junction protein, delta 2): Gjd2<tm1Mony>/Gjd2<tm1Mony> PMID:11516404; Gjd2<tm1Paul>/Gjd2<tm1Paul> PMID:11516403
- Doc2b (double C2, beta): Doc2b<tm1Aljg>/Doc2b<tm1Aljg> PMID:20150444
- Shank3 (SH3 and multiple ankyrin repeat domains 3): Shank3<tm1d(KOMP)Mbp>/Shank3<tm1d(KOMP)Mbp> PMID:25852484; Shank3<tm1Cmpl>/Shank3<tm1Cmpl> PMID:26134648
- Adcy3 (adenylate cyclase 3): Adcy3<tm1Drs>/Adcy3<tm1Drs> PMID:26868444
- Cacna1c (calcium channel, voltage-dependent, L type, alpha 1C subunit): Cacna1c<tm1Jst>/Cacna1c<tm1Jst> PMID:15146240
- Rimbp2 (RIMS binding protein 2): Rimbp2<tm1.2Geno>/Rimbp2<tm1.2Geno> PMID:27671655
- Cacng2 (calcium channel, voltage-dependent, gamma subunit 2): Cacng2<stg>/Cacng2<stg> PMID:12151514
- Grid2 (glutamate receptor, ionotropic, delta 2): Grid2<tm1Mim>/Grid2<tm1Mim> PMID:15574740; Grid2<tm1Mmsh>/Grid2<tm1Mmsh> PMID:17978051
- Il1rapl1 (interleukin 1 receptor accessory protein-like 1): Il1rapl1<tm1.1Hesk>/Il1rapl1<tm1.1Hesk> PMID:19811529; Il1rapl1<tm1.1Hesk>/Y PMID:19811529
- Bsn (bassoon): Bsn<tm1Gund>/Bsn<tm1Gund> PMID:12628169
- Gabrb3 (GABRB3, gamma-aminobutyric acid type A receptor subunit beta 3): Gabrb3<tm1Geh>/Gabrb3<tm1Geh> PMID:9108119; Gabrb3<tm1Uru>/Gabrb3<tm1Uru> PMID:15681950; Gabrb3<tm2.1Uru>/Gabrb3<tm2.1Uru> PMID:26627235
- Dlg4 (discs large MAGUK scaffold protein 4): Dlg4<tm1Grnt>/Dlg4<tm1Grnt> PMID:9853749
- Atp1a3 (ATPase, Na+/K+ transporting, alpha 3 polypeptide): Atp1a3<tm1.1Kwk>/Atp1a3<+> PMID:23652595; Atp1a3<tm1Ute>/Atp1a3<+> PMID:25523819
- Pip5k1c (phosphatidylinositol-4-phosphate 5-kinase, type 1 gamma): Pip5k1c<tm1Pdc>/Pip5k1c<tm1Pdc> PMID:15386003
- Cacnb4 (calcium channel, voltage-dependent, beta 4 subunit): Cacnb4<lh>/Cacnb4<lh> PMID:12151514
- Adora1 (adenosine A1 receptor): Adora1<tm1Bbf>/Adora1<tm1Bbf> PMID:11470917
- Fgf14 (fibroblast growth factor 14): Fgf14<tm1Dor>/Fgf14<tm1Dor> PMID:17678857
- Gpr37 (G protein-coupled receptor 37): Gpr37<tm1.1Ryot>/Gpr37<tm1.1Ryot> PMID:17889953
- Lrfn2 (leucine rich repeat and fibronectin type III domain containing 2): Lrfn2<tm1.1Jaru>/Lrfn2<tm1.1Jaru> PMID:28604739
- Sctr (secretin receptor): Sctr<tm1Brd>/Sctr<tm1Brd> PMID:17008357
- Erc2 (ELKS/RAB6-interacting/CAST family member 2): Erc2<tm1.1Sud>/Erc2<tm1.1Sud>; Erc2<tm1.1Sud>/Erc2<tm1.1Sud> PMID:19874790
- Stau2 (staufen double-stranded RNA binding protein 2): Stau2<Gt(RRG396)Byg>/Stau2<Gt(RRG396)Byg> PMID:30979012
- Cacna1a (calcium channel, voltage-dependent, P/Q type, alpha 1A subunit): Cacna1a<tm1Maag>/Cacna1a<tm1Maag> PMID:15003170; Cacna1a<tg-rol>/Cacna1a<tg-rol> PMID:12040045; Cacna1a<tg>/Cacna1a<tg> PMID:12151514; 1 more
- Kcnh3 (potassium voltage-gated channel, subfamily H (eag-related), member 3): Kcnh3<tm1Akmi>/Kcnh3<tm1Akmi> PMID:19923296
- Lepr (leptin receptor): Lepr<db>/Lepr<db> PMID:12150780
- Vamp2 (vesicle-associated membrane protein 2): Vamp2<tm1Sud>/Vamp2<+> PMID:26412491
- Chrm2 (cholinergic receptor, muscarinic 2, cardiac): Chrm2<tm1Jwe>/Chrm2<tm1Jwe> PMID:15919709
- Vps54 (VPS54 GARP complex subunit): Vps54<wr>/Vps54<wr> PMID:1383870
- Mapk8ip3 (mitogen-activated protein kinase 8 interacting protein 3): Mapk8ip3<tm1Rjd>/Mapk8ip3<tm1Rjd> PMID:12897243
- Scn2a (sodium channel, voltage-gated, type II, alpha): Scn2a<em1Gsp>/Scn2a<+> PMID:34156984
- Add2 (adducin 2): Add2<tm1Llp>/Add2<tm1Llp> PMID:15728854
- Camk2a (calcium/calmodulin-dependent protein kinase II alpha): Camk2a<tm1Sva>/Camk2a<tm1Sva> PMID:7953554; Camk2a<tm1Sva>/Camk2a<+> PMID:18803808
- Glra1 (glycine receptor, alpha 1 subunit): Glra1<m1Cpai>/Glra1<m1Cpai> PMID:28724750
- Nptn (neuroplastin): Nptn<tm1.2Mtg>/Nptn<tm1.2Mtg> PMID:24554721
- Rem2 (rad and gem related GTP binding protein 2): Rem2<tm1a(EUCOMM)Hmgu>/Rem2<tm1a(EUCOMM)Hmgu> PMID:29809135
- Kcnt1 (potassium channel, subfamily T, member 1): Kcnt1<em8Frk>/Kcnt1<em8Frk> PMID:33113364
- Tspan6 (tetraspanin 6): Tspan6<tm2Vlcg>/Tspan6<tm2Vlcg> PMID:28207852
- Clta (clathrin light chain A): Clta<tm1.2Fmb>/Clta<tm1.2Fmb> PMID:32907943
- Git1 (GIT ArfGAP 1): Git1<Gt(FHCRC-GT-S10-12C1)Sor>/Git1<Gt(FHCRC-GT-S10-12C1)Sor> PMID:21499268
- Drd2 (dopamine receptor D2): Drd2<tm1Low>/Drd2<tm1Low> PMID:11158626
- Syt2 (synaptotagmin II): Syt2<tm1Sud>/Syt2<tm1Sud> PMID:17192432
- Kcna1 (potassium voltage-gated channel, shaker-related subfamily, member 1): Kcna1<tm1Tem>/Kcna1<tm1Tem> PMID:9581771
- Cdh8 (cadherin 8): Cdh8<tm1Mta>/Cdh8<tm1Mta> PMID:17392463
- Fmr1 (fragile X messenger ribonucleoprotein 1): Fmr1<tm1.2Cidz>/Y PMID:19103683
- Kctd13 (potassium channel tetramerisation domain containing 13): Kctd13<tm1.1(KOMP)Vlcg>/Kctd13<+> PMID:29088697; Kctd13<tm1.1(KOMP)Vlcg>/Kctd13<tm1.1(KOMP)Vlcg> PMID:29088697
- Nbea (neurobeachin): Nbea<Gt(RRK418)Byg>/Nbea<Gt(RRK418)Byg> PMID:19723784
- Mbnl2 (muscleblind like splicing factor 2): Mbnl2<tm1.1Sws>/Mbnl2<tm1.1Sws> PMID:22884328

Identifier: MP:0002206
Synonyms: abnormal CNS neurotransmission
Parent terms: is a abnormal synaptic transmission
Child terms with annotated genes: abnormal long-term potentiation (224); abnormal glutamate-mediated receptor currents (54); abnormal excitatory postsynaptic currents (119); abnormal inhibitory postsynaptic potential (8); abnormal excitatory postsynaptic potential (103); abnormal synaptic depression (106); abnormal post-tetanic potentiation (20); abnormal inhibitory postsynaptic currents (68); abnormal prepulse inhibition (541); abnormal GABA-mediated receptor currents (17); abnormal miniature excitatory postsynaptic currents (119); abnormal acid-activated cation-mediated receptor currents (2); abnormal miniature inhibitory postsynaptic currents (54); abnormal nicotine-mediated receptor currents (3)
